Organism: Homo sapiens
Source: Enrichr
Each entry lists genes read from a pathway figure of a published paper.

SMAD3, SMAD2, CDK6, CDK4, ATM (PMC6568219 F1)
SMAD3, YAP1, STAT3, IGF2BP3, NANOG (PMC4900455 F2)
YAP1, DDI2, DDI1, NRF1, UBR2 (PMC6568242 F2)
SREBF1, SREBF2, XBP1, PPARA, HNF4A, PPARGC1A, PPARGC1B, PPARD (PMC4919052 F7)
RERE, NLGN1, UBE3A, RORA, FOXN1 (PMC6571119 F3)
RHEB, TSC2, TSC1, PDK1, MTOR (PMC6571146 F8)
PRR5, ELF3, ELF4, PRR3, PRR9 (PMC6581439 F6)
GSK3B, SMO, SUFU, GLI2, GLI3 (PMC6581679 F1)
APP, G6PD, MPI, PMM2, G6PDX, PGM1 (PMC7574589 F1)
SMAD3, PSAT1, SHMT2, PHGDH, ATF4, PSPH (PMC6584619 F8)
ROBO3, ROBO4, FN1, ROBO1, ROBO2 (PMC6584916 F1)
ROBO3, CDH2, CDH1, SLIT2, SLIT1, ROBO1, ROBO2 (PMC6584916 F4)
ROBO3, NELL2, SRC, DCC, FLRT3, ROBO1, ROBO2 (PMC6584916 F6)
ROBO4, UNC5B, SLIT2, SLIT3, ROBO1 (PMC6584916 F7)
TGFB1, SMAD3, SMAD2, SMAD4, SMAD7 (PMC6585021 F4)
PER2, BDNF, PER1, CRY2, GC, VIP, CLOCK (PMC6585524 F1)
SOCS3, IL4R, SOCS1, TRA, AXL, STAT3, NOX4, NGF (PMC6585737 F1)
ADORA2B, ADORA2A, ADORA3, ADORA1, ADA (PMC6586801 F2)
PIM2, CD28, PTEN, TRG, CCR7, MTOR, FOXP3, KLF2 (PMC2847476 F3)
STAT1, BCL6, STAT4, TBX21, STAT6, GATA3, FOXP3 (PMC6588588 F2)
FUT8, SLC35C1, FCSK, GMDS, FPGT, GFUS (PMC6589740 F1)
RHOA, JUN, APC, AXIN2, RAC1 (PMC6590390 F1)
CD28, PTEN, MTOR, FOXP3, FOXO1 (PMC6591367 F7)
IL10, IL6, ARG1, MAK, STAT6, KIN (PMC7697192 F2)
RHEB, CDK4, NF1, PTEN, BRAF (PMC6592288 F5)
C9, XIAP, BCL2, BAX, PTEN, FOXO1, C3 (PMC6593070 F7)
JAG1, CD40, TH, CX3CR1, CD33 (PMC6593264 F2)
CYLD, STAT3, SPHK1, SPNS2, S1PR1, PTEN (PMC5733215 F4)
CYLD, FAS, PYGL, FADD, GLUL, TAB3, TRAF2, TAB2 (PMC3248194 F3)
CPT1A, PPARA, FASN, ACOX1, KLF4, MGLL (PMC6594827 F2)
ECSIT, TRADD, BAX, FADD, TRAF2, RIPK1 (PMC6595388 F7)
BCR, CD40, CD4, CD9, FAS, TLR9 (PMC6598836 F4)
SMAD3, STAT5B, SMAD2, TRA, BCL6, RAC1, MTOR (PMC6599063 F4)
GSK3B, APC, PDK1, PTGES, C2 (PMC6599319 F1)
SIAH1, TLE3, APC, UBE2S, RNF6 (PMC6600158 F2)
SMAD3, SMAD2, SMAD4, SMURF2, SMAD7, TGFBR2 (PMC5751130 F1)
EGF, JUN, RHO, CDC42, PAX2 (PMC6600376 F2)
DIABLO, FAS, BAX, FADD, TNF, BID (PMC3064425 F2)
SOCS3, IRS1, IRS2, STAT3, GRB2, JAK2 (PMC6600422 F2)
GSK3B, STAT3, FAS, BTK, FADD, CYP2E1 (PMC6600448 F2)

Collection: PFOCR Pathways 2023
